# glycerone kinase activity

Organism: Schizosaccharomyces pombe
Source: Gene Ontology annotations
Aspect: molecular function
Evidence codes: IBA biological aspect of ancestor; IDA direct assay; IEA electronic annotation

Catalysis of the reaction: ATP + glycerone = ADP + glycerone phosphate + 2 H+.

Genes annotated directly (2):
- dak1 (dihydroxyacetone kinase Dak1): enables, IDA PMID:10091325; IDA PMID:16535475; IEA; IBA
- dak2 (dihydroxyacetone kinase Dak2): enables, IDA PMID:16535475; IEA; IBA

Identifier: GO:0004371
Parent terms: is a kinase activity; is a phosphotransferase activity, alcohol group as acceptor
